box H/ACA sno(s)RNA 3'-end processing
Sus scrofa, Gene Ontology annotations

Any process involved in forming the mature 3' end of a box H/ACA RNA molecule.

Identifier: GO:0000495
Synonyms: box H/ACA RNA 3' end processing
Parent terms: is a sno(s)RNA 3'-end processing; is a box H/ACA sno(s)RNA processing
Aspect: biological process
Evidence codes: IBA biological aspect of ancestor; IEA electronic annotation

Genes annotated directly (2):
- DKC1 (dyskerin pseudouridine synthase 1): involved in, IBA
- PARN (poly(A)-specific ribonuclease): involved in, IEA
